GO term: positive regulation of dauer entry
Species: Caenorhabditis elegans
Database: Gene Ontology annotations
Description: Any process that activates or increases the frequency, rate or extent of dauer entry.
Identifier: GO:1905911
Synonyms: positive regulation of nematode entry into dormancy; up regulation of dauer entry; up regulation of nematode entry into dormancy; up-regulation of dauer entry; up-regulation of nematode entry into dormancy; upregulation of dauer entry
Parent terms: is a positive regulation of developmental process; is a regulation of dauer entry
Regulates: positively regulates dauer entry
Aspect: biological process
Evidence codes: IMP mutant phenotype

Genes annotated directly (3):
- hsf-1 (Heat shock transcription factor hsf-1): involved in, IMP (happens during response to heat) PMID:26759377
- crh-2 (CREB homolog crh-2): involved in, IMP (happens during defense response to Gram-negative bacterium) PMID:32963007
- pqm-1 (Zinc finger transcription factor pqm-1): involved in, IMP (happens during defense response to Gram-negative bacterium) PMID:32963007
